Therapeutic Target Database, clinical trial target

Drugs by highest clinical status
Phase 2: ALN-RSV01

Function: Encapsidates the viral RNA genome by forming a left-handed helical nucleocapsid that protects the RNA from nucleases. RNA replication depends on the availability of soluble nucleoprotein. The encapsidated genomic RNA is termed the NC and serves as template for transcription and replication. Together with the phosphoprotein, sequesters host NF-kappa-B in inclusion bodies (IBs) thereby inhibiting this host defense pathway. May also act as a modulator of the innate immune response by sequestration of host IFIH1/MDA5 and MAVS into IBs.
Class: mRNA target
Synonyms: Protein N; Nucleocapsid protein
Gene: HRSV N mRNA
Target: HRSV Nucleoprotein messenger RNA (HRSV N mRNA)
